Cellulose synthase complex
Homo sapiens, Enrichr library Jensen COMPARTMENTS

Set type: proteins located in a subcellular compartment
Resource: http://compartments.jensenlab.org/

Genes (62):
- SLC27A5 (solute carrier family 27 member 5)
- FDFT1 (farnesyl-diphosphate farnesyltransferase 1)
- TOB1 (transducer of ERBB2, 1)
- NMUR2 (neuromedin U receptor 2)
- SP3 (Sp3 transcription factor)
- LHFPL5 (LHFPL tetraspan subfamily member 5)
- TFDP3 (transcription factor Dp family member 3)
- UGDH (UDP-glucose 6-dehydrogenase)
- PLEKHA1 (pleckstrin homology domain containing A1)
- COMT (catechol-O-methyltransferase)
- PLEK (pleckstrin)
- C4BPA (complement component 4 binding protein alpha)
- CD1B (CD1b molecule)
- TUBA3D (tubulin alpha 3d)
- LARGE1 (LARGE xylosyl- and glucuronyltransferase 1)
- MEOX2 (mesenchyme homeobox 2)
- SAMHD1 (SAM and HD domain containing deoxynucleoside triphosphate triphosphohydrolase 1)
- IRX1 (iroquois homeobox 1)
- TUBA1A (tubulin alpha 1a)
- RPGRIP1L (RPGRIP1 like)
- STAC3 (SH3 and cysteine rich domain 3)
- SLC38A5 (solute carrier family 38 member 5)
- PDGFB (platelet derived growth factor subunit B)
- SLC10A2 (solute carrier family 10 member 2)
- LIPA (lipase A, lysosomal acid type)
- ACSBG1 (acyl-CoA synthetase bubblegum family member 1)
- IRX6 (iroquois homeobox 6)
- SQLE (squalene epoxidase)
- GUSB (glucuronidase beta)
- ZNF346 (zinc finger protein 346)
- FOSL1 (FOS like 1, AP-1 transcription factor subunit)
- VTRNA1
- ACO1 (aconitase 1)
- WDR53 (WD repeat domain 53)
- RIC1 (RIC1 partner of RAB6A GEF complex)
- CD1C (CD1c molecule)
- CRYGD (crystallin gamma D)
- LRBA (LPS responsive beige-like anchor protein)
- SCARA3 (scavenger receptor class A member 3)
- ALG11 (ALG11 alpha-1,2-mannosyltransferase)
- TCOF1 (treacle ribosome biogenesis factor 1)
- ZBTB22 (zinc finger and BTB domain containing 22)
- CA8 (carbonic anhydrase 8 (inactive))
- COBL (cordon-bleu WH2 repeat protein)
- HMGA2 (high mobility group AT-hook 2)
- DEGS1 (delta 4-desaturase, sphingolipid 1)
- SKAP2 (src kinase associated phosphoprotein 2)
- ACSS2 (acyl-CoA synthetase short chain family member 2)
- DNASE1 (deoxyribonuclease 1)
- CD1A (CD1a molecule)
- POLI (DNA polymerase iota)
- COASY (Coenzyme A synthase)
- MEG8 (maternally expressed 8, small nucleolar RNA host gene)
- ENY2 (ENY2 transcription and export complex 2 subunit)
- UGP2 (UDP-glucose pyrophosphorylase 2)
- AQP9 (aquaporin 9)
- IRX3 (iroquois homeobox 3)
- OVAAL (ovarian adenocarcinoma amplified long non-coding RNA)
- MAP4 (microtubule associated protein 4)
- SP2 (Sp2 transcription factor)
- ARMC1 (armadillo repeat containing 1)
- IRX5 (iroquois homeobox 5)
